Set: PMC2846061__F3
Species: Homo sapiens
Database: Harmonizome dataset PFOCR Pathway Figure Associations 2024
Description: Ovary: basic biology and clinical implications (Pathway Figure Optical Character Recognition, )
Study: PMC2846061
Link: https://pfocr.wikipathways.org/figures/PMC2846061__F3.html
Set type: pathway
Association: protein-pathway associations extracted from figures in published literature
Measurement: association by literature curation

Genes (25):
ADAMTS1, AREG, BMP15, BTC, CCND2, CTSL, EDN2, EGFR, EGR1, EREG, ESR2, FSHR, HAS2, INHA, PGR, PRKG2, PTGS2, PTX3, RUNX1, RUNX2, SFRP4, SMAD1, SNAP25, SRC, TNFAIP6
